Organism: Homo sapiens
Source: CellMarker 2.0
Tissue: Undefined
Condition: Leiomyosarcoma

Marker genes (4):
- MYC (MYC proto-oncogene, bHLH transcription factor): reported as c-Myc; review (PMID 33188876)
- FZD4 (frizzled class receptor 4): reported as CD344; review (PMID 33188876)
- NGFR (nerve growth factor receptor): reported as CD271; review (PMID 33188876)
- CXCR4 (C-X-C motif chemokine receptor 4): review (PMID 33188876)

Cell type: Cancer stem cell, Undefined, Leiomyosarcoma
Papers: Designing precision medicine panels for drug refractory cancers targeting cancer stemness traits. Biochimica et biophysica acta. Reviews on cancer 2020 (PMID 33188876)
